Gene list: 3-Aminopropionaldehyde
Species: Homo sapiens
Database: Harmonizome dataset MW Enzyme Metabolite Associations
Link: https://www.kegg.jp/entry/C05665
Set type: metabolite
Association: protein-metabolite associations from low-throughput or high-throughput metabolomics studies
Measurement: association by data aggregation

Genes (7):
- ALDH1B1 (aldehyde dehydrogenase 1 family member B1)
- ALDH2 (aldehyde dehydrogenase 2 family member)
- ALDH3A1 (aldehyde dehydrogenase 3 family member A1)
- ALDH3A2 (aldehyde dehydrogenase 3 family member A2)
- ALDH7A1 (aldehyde dehydrogenase 7 family member A1)
- ALDH9A1 (aldehyde dehydrogenase 9 family member A1)
- AOC3 (amine oxidase copper containing 3)
